# perisympathetic organ

Organism: Homo sapiens
Source: Harmonizome dataset TISSUES Text-mining Tissue Protein Expression Evidence Scores
Set type: tissue
Association: protein-tissue associations from automated text-mining of biomedical literature
Measurement: association by text-mining

In the perisympathetic organs of insects there is a neurohemal structure acting as neurohormonal release sites. (BRENDA Tissue and Enzyme Source Ontology, BTO_0002105)

Genes (7):
- NPS (neuropeptide S)
- CCL15 (C-C motif chemokine ligand 15)
- PCSK2 (proprotein convertase subtilisin/kexin type 2)
- COX5A (cytochrome c oxidase subunit 5A)
- PKM (pyruvate kinase M1/2)
- CCK (cholecystokinin)
- GAST (gastrin)
